Transcription factor: RFX5 (regulatory factor X5)
Species: Homo sapiens
Database: ChEA3 tissue library, circulatory
Content: genes co-expressed with the factor in samples of this tissue

Co-expressed genes (300):
PPM1F, TECPR1, PLCG1, TIE1, TRAF7, TAOK2, HIP1R, MMRN2, MAP3K3, MAP3K11, BMP6, WSCD1, ZSCAN16, PPP1R16B, THSD1, FAM124B, THEM6, ARRB1, FGD5, RGS3, FRAT1, EPHB4, MAML3, BMX, ARAP3,
KDM4A, SIPA1, FES, PECAM1, TBC1D16, SMARCC2, USP22, RGL2, CD93, HYAL2, JCAD, CLEC14A, ZNF74, EGLN2, SH3TC1, FBXL19, TAL1, RHOBTB1, ARVCF, SHE, ZFTA, PROCR, VCP, CTNND1, ACVRL1,
MAP4K2, NONO, RGS12, TEAD2, QARS, C1orf115, WDR6, ERG, FRAT2, ZMYM3, EFNB2, CHD4, PREX1, MARCKSL1, GNAI2, HLA-E, ARHGAP4, KIF26A, F11R, CDK9, UNC13B, LRIG3, FRMD4B, TSPAN15, NOS3,
EXOC6, EPHB2, CCM2L, C1QTNF5, DHH, TXNDC5, DIPK1B, VPS51, PRKCH, APH1A, INPP5D, HOMER3, ARHGEF37, FSCN1, DAPK1, MEX3A, ZBED1, CDH24, TIPE1, ZNF702P, SHROOM2, HAUS4, PLD2, RACK1, NRARP,
TRIM68, NUMA1, MDFI, ZNF48, RALGDS, RPS3, SLC45A3, DYSF, CALCRL, DMTN, CDH5, SNCA, ASRGL1, CHD3, FAM78A, ECE1, POLG, WRNIP1, NISCH, TGM2, KDM1A, ADAM15, ATXN7L3B, GFOD2, FAM43A,
RABEP2, MID2, SEC24C, EEF2, PNPLA6, NINL, L3MBTL3, NXN, BFSP1, ALDH1A2, FAM53B, CASP6, CTBP2, EHMT2, AGAP3, HTR1B, GBGT1, GSDMD, UBA7, GIMAP6, BCR, NBEAL2, TNFRSF10C, BLTP2, TYK2,
FLI1, CRACDL, F2R, GIMAP1, SHROOM4, CCNJL, ZNF521, PBX2, CLDN5, CYTH2, NUDT14, MED24, TNFRSF14, SNN, EDEM2, ST6GAL1, GRAP, JAG2, VGLL4, TRIM65, PIK3C2B, SEMA6C, NRP2, BTBD6, SGSM3,
KIAA1671, ZCCHC3, GIMAP8, USF1, ECSCR, TAMALIN, CPSF1, PACS2, NOA1, PURG, MED20, TSPAN9, ICAM2, LDB1, VASH1, MFNG, PIR, DYRK1B, RASIP1, APP, INKA1, TRIM47, GTF2I, LDB2, ZSCAN2,
PRICKLE1, NYNRIN, MAGED2, TEK, SWAP70, PRCP, FHOD1, TNFSF10, NCOA4, CAVIN2, TGFBRAP1, UNC45A, PRXL2A, DOCK6, MUS81, CCDC88C, STK25, MECOM, MKNK2, HOXA9, SLC37A4, GBA2, IPO9, TKT, ATXN7L3,
GUCD1, KLHL4, GLYCTK, ADCY4, ZC3H7B, RHOJ, LIMD2, UBN1, THSD7A, MXD4, EFCC1, ABI3, EIF4H, FLNB, KLHL13, DCHS1, EHD4, SLC35E2B, CYRIA, CTCF, TLE1, CPT1A, ZNF792, KEAP1, BCL6B,
PLEKHG5, SLC29A1, PLCB3, NUDT4B, NUDT4P2, PCGF3, RP11-506K19.1, CADPS2, TCN2, HOXA10, TOMM40L, MYCL, RBM15B, SPTLC2, ORAI2, DEAF1, TMEM25, MMRN1, PRKAR1B, HTRA2, CAPN11, IPO11, FLII, NAXE, TDRD10,
GPR162, RPL3, MED12, RAB15, PARVB, USP48, PPOX, ABHD16A, CCDC121, BMF, GPR161, ZNF76, HOXA11, SCARF1, NAGA, WWTR1, B4GALT5, MATCAP1, EML3, OSBP2, PRMT2, HOXA6, TPST2, ADD1, SMARCA4
